Agmatine
Homo sapiens, Harmonizome dataset CTD Gene-Chemical Interactions

A primary amino compound that has formula C5H14N4. (Chemical Entities of Biological Interest Ontology, CHEBI_17431)

Link: http://ctdbase.org/detail.go?type=chem&acc=D000376
Set type: chemical
Association: gene-chemical associations by manual literature curation
Measurement: association by literature curation

Genes (7):
- FOSB (FosB proto-oncogene, AP-1 transcription factor subunit)
- GRIN1 (glutamate ionotropic receptor NMDA type subunit 1)
- NOS2 (nitric oxide synthase 2)
- MBP (myelin basic protein)
- GFAP (glial fibrillary acidic protein)
- TFRC (transferrin receptor)
- TH (tyrosine hydroxylase)
